Transcription factor: GTF2B (general transcription factor IIB)
Species: Homo sapiens
Database: TFLink, small-scale evidence

Targets (1):
- BDKRB1 (bradykinin receptor B1): inferred by curator [TRRUST]; PMID 29087512, 15705059
